microRNA set: EV release from cardiac cells and their functional effects
Species: Homo sapiens
Database: miEAA, miRPathDB WikiPathways mature

microRNAs (3):
hsa-miR-146a-5p, hsa-miR-19a-3p, hsa-miR-221-3p
